Transcription factor: BHLHE23 (basic helix-loop-helix family member e23)
Species: Homo sapiens
Database: ChEA3 tissue library, innate immunity
Content: genes co-expressed with the factor in samples of this tissue

Co-expressed genes (300):
ATRNL1, PFKM, KLHL4, CBX5, PIK3R3, KCNQ3, TMTC4, POU4F1, NUCKS1, KDM1A, CBX1, RBFOX2, PIP4K2B, PPM1E, POU3F2, NSD2, MEX3A, SOBP, MAGI3, WASF1, NAP1L1, MAP6, PTPN11, STAU2, CASTOR3P,
EML5, ELAVL2, KCTD3, TFAP2B, LRATD1, SIX2, RCOR2, ATP1A3, ADCY1, DIRAS3, TMEFF2, CPLX2, SERTAD4, CDK2AP1, SHC3, DPYSL5, ST8SIA2, ILDR2, CASK, ADGRA3, LMX1B, STK39, PAK3, NUDT3, ZNF608,
RUNX1T1, NKAIN2, NREP, ZIC1, DCX, TENM4, FNBP1L, USP22, ROBO1, EN1, CRMP1, SEMA6A, SV2A, CADM4, SEPTIN3, PTPRG, TAGLN3, POU3F3, TUBB2B, KIF21A, SCN3B, RGMB, EBF2, KCNQ2, ADAM22,
ZIC4, KLHL23, NAP1L3, NCAN, PNMA2, HTATSF1, RCN2, MATR3, ANK2, SMC3, AUTS2, CHL1, SOX11, ROBO2, FOXP2, DCLK2, KIF3A, IRX2, MCF2L, MSL1, HLTF, PSIP1, DPP10, FAM171A1, NKAIN1,
RBFOX1, PCBP2, CACNA2D1, KIF5A, PPFIA2, MN1, ARHGEF25, RAB6B, DPYSL3, SYT13, NHLH2, ABI2, ZNF532, MAGEF1, EFNB3, KIAA1549L, HMGN1, GOLGA2P10, B3GALNT1, SCHIP1, GRIA4, NMNAT2, CNTN1, MAGI1, DENND5B,
ZNF853, DDAH1, PFN2, TMEM35A, RP3-403A15.5, SBK1, MAPK10, GPC2, NEUROG2, MORN4, TRIM67, SGCE, CDH2, PNMA8A, HNRNPA2B1, SOX12, TMEFF1, SNAP91, CASD1, SDK2, TCAF1, NSG2, HSDL1, FGF11, CXADR,
CLVS2, MSI2, RAB3C, CTNND2, GOLGA2P7, CNTN4, JPH4, NAPB, POU3F4, KIF3C, RGS8, SALL2, DLG2, NOVA1, REEP1, CDK5R1, TUB, KLHDC8A, KIAA0408, MAP2, NUDT11, GPM6B, XKR7, DRP2, CSRNP3,
VANGL2, PTPRD, SLC35F1, PHF14, ADCYAP1, DACH1, MYH10, TMEM178B, APLP1, ARK2C, RND2, KIF5C, SOX9, BSN, PEG3, BCL9, FEZ1, ADGRL2, DAAM1, HES6, PRRC2B, CD24, MYEF2, CACNG4, RAB3A,
GNAO1, MLLT11, AGAP1, ELAPOR2, NDRG4, LRRC55, PAX3, MAP1B, EBF3, NLGN4X, PPP2R2B, CNTN2, ST8SIA1, ZNF536, CACNB1, UBE2QL1, GRIA3, ADGRB3, GRIA1, GRIN2B, NOVA2, SCN3A, SOX1, MAPT, ASXL3,
SACS, GNG2, EGLN1, FHL1, KIAA1549, GPR161, NLGN3, CALB2, NYAP1, SPTBN1, SMARCC2, CKAP5, RAPGEF5, WNT3, PRR36, FIBIN, MYT1L, FZD3, DZIP1, GPM6A, NRXN2, ADGRB2, ZNF423, TOP2B, NFATC4,
PCDHGB6, CADM3, ARHGAP35, FHOD3, NRXN1, RP11-382A20.3, SYT11, LRRC4C, STMN2, PCDH10, PCDHB10, NEUROD6, TTC3, DPYSL4, ZIC3, NEO1, AC011043.1, ARHGAP21, ATCAY, CCDC184, ZEB1, PGK1, C14orf132, NOL4, GPRASP2,
CHD3, PHF21B, MEGF10, SLC17A6, DBN1, PSD2, PCDHB2, MPP2, GLI3, NUAK1, MAP9, SYT1, CACHD1, SLC25A4, STOX2, CFDP1, PTN, NRCAM, LMTK3, PAM, MBOAT2, SNCAIP, RUFY3, KIF1A, NBEA
